# rRNA pseudouridine synthesis

Organism: Gallus gallus
Source: Gene Ontology annotations
Aspect: biological process
Evidence codes: IBA biological aspect of ancestor; IEA electronic annotation

The intramolecular conversion of uridine to pseudouridine in an rRNA molecule.

Genes annotated directly (2):
- DKC1 (dyskerin pseudouridine synthase 1): involved in, IBA
- RPUSD4 (RNA pseudouridylate synthase domain containing 4): involved in, IEA

Further genes annotated to more specific terms (3):
- RPUSD1 (RNA pseudouridylate synthase domain containing 1)
- RPUSD2 (RNA pseudouridylate synthase domain containing 2)
- TSR3 (TSR3 ribosome maturation factor)

Identifier: GO:0031118
Parent terms: is a rRNA modification; is a pseudouridine synthesis
Child terms with annotated genes: enzyme-directed rRNA pseudouridine synthesis (5)
